Therapeutic Target Database, successful target

Drugs by highest clinical status
Approved: Sorivudine (modulator); Didanosine (inhibitor); Efavirenz (modulator); Lamivudine (modulator); Abacavir (inhibitor); Etravirine (modulator); GS-7340 (inhibitor); Tenofovir (inhibitor); Delavirdine (modulator); Nevirapine (modulator); MK-1439 (inhibitor); Tenofovir disoproxil fumarate (modulator); Emtricitabine (modulator); Stavudine (inhibitor); Zalcitabine (inhibitor); Bictegravir, emtricitabine and tenofovir alafenamide (inhibitor); Zidovudine (inhibitor); Rilpivirine (inhibitor)
Phase 3: Glyminox (inhibitor); Apricitabine (modulator); PT-304 (inhibitor); Epigallocatechin gallate (inhibitor)
Phase 2/3: VM-1500 (inhibitor)
Phase 2: IDX899 (modulator); L-697,661 (modulator); Alovudine (modulator); Amdoxovir (modulator); Lersivirine (inhibitor); EMIVIRINE (modulator); BILR-355 (inhibitor); RALURIDINE (inhibitor); OBP-601 (inhibitor); Lexipafant (inhibitor); F4co vaccine
Phase 1/2: TRICIRIBINE (inhibitor); Dapivirine (inhibitor); Ad35-GRIN
Phase 1: UC-781 (inhibitor); KM-023 (inhibitor); PT-302 (inhibitor); MK-6186 (inhibitor); GW-695634 (inhibitor); PT-112 (inhibitor); CMX-157 (inhibitor); TROVIRDINE HYDROCHLORIDE (modulator); AIC-292 (inhibitor); Capravirine (inhibitor); ATEVIRDINE (modulator); CALANOLIDE A (inhibitor); MSH-372 (inhibitor); MK-8504; MK-8583; Ad35-GRIN/ENV
Discontinued in Phase 3: Lobucavir (modulator)
Discontinued in Phase 2: DMP-961 (inhibitor); Lodenosine (inhibitor); AZT-P-DDI (inhibitor); Loviride (inhibitor); FOZIVUDINE TIDOXIL (inhibitor); L-696229 (inhibitor); Elvucitabine (modulator); R-18893 (modulator); Opaviraline (modulator)
Discontinued in Phase 1: L-697639 (inhibitor); DPC-082 (inhibitor); R-82150 (modulator); LY-73497 (inhibitor); PNU-142721 (inhibitor); R-82913 (modulator)
Terminated: MEN-10690 (modulator); MIV-170 (inhibitor); DMP-963 (inhibitor); A-79296 (modulator); BAY-Z-4305 (inhibitor); BEA-005 (modulator); C-AFG (modulator); MEN-10979 (modulator); MSC-204 (modulator); RDEA-640 (inhibitor); ANX-201 (modulator); DPC-A78277 (inhibitor); UC-84 (modulator); UC-38 (modulator); GS-9148 (inhibitor); MEN-10880 (modulator); Navuridine (inhibitor); SPD-756 (inhibitor); RDEA-427 (inhibitor); ISIS-1082 (modulator)
Investigative: HI-244 (inhibitor); PT-312 (inhibitor); HI-172 (inhibitor); PT-315 (inhibitor); 6-Benzyl-2-isobutylsulfanyl-3H-pyrimidin-4-one (inhibitor); 6-Benzyl-2-cyclohexylsulfanyl-3H-pyrimidin-4-one (inhibitor); PT-104 (inhibitor); 2-Amino-6-(3-cyano-benzenesulfonyl)-benzonitrile (inhibitor); 2-Amino-6-(toluene-2-sulfonyl)-benzonitrile (inhibitor); 1-(2-Phenyl-propyl)-3-thiazol-2-yl-thiourea (inhibitor); Ethyl 1-[(1H-benzimidazol-5(6)-yl)sulfonyl]-1H-pyrrole-2-carboxylate (inhibitor); HI-241 (inhibitor); HI-240 (inhibitor); HI-242 (inhibitor); PT-109 (inhibitor); NSC-380292 (inhibitor); PT-108 (inhibitor); 10-Ethyl-10H-dibenzo[b,f][1,4]oxazepin-11-one (inhibitor); PT-102 (inhibitor); 10-Isopropyl-10H-dibenzo[b,f][1,4]oxazepin-11-one (inhibitor); PT-313 (inhibitor); 1-Benzothiazol-2-yl-3-phenethyl-thiourea (inhibitor); NSC-625487 (inhibitor); [(40-OH)MeLeu]4-Cyclosporin A (inhibitor); UK-129485 (inhibitor); Indole N -acetamide (inhibitor); PT-306 (inhibitor); 2-Benzylsulfanyl-6-chloro-pyrimidin-4-ylamine (inhibitor); PT-103 (inhibitor); 2-Amino-6-(3-bromo-benzenesulfinyl)-benzonitrile (inhibitor); 1-Thiazol-2-yl-3-(2-p-tolyl-ethyl)-thiourea (inhibitor); 1-Adamantan-1-ylmethyl-3-thiazol-2-yl-thiourea (inhibitor); [(D)MeSer]3-[(40-OH) MeLeu]4-Cyclosporin A (inhibitor); HI-281 (inhibitor); 2-Amino-6-(3-chloro-benzenesulfonyl)-benzonitrile (inhibitor); Tetrahydroimidazo[4,5,1-jk]-[1,4]benzodiazepin-2(1H)-one (inhibitor); 2-Amino-6-phenylsulfanyl-benzonitrile (inhibitor); 2-Amino-6-(3-methoxy-phenylsulfanyl)-benzonitrile (inhibitor); 2'-3'-dideoxy-7-deaza-guaninetriphosphate (inhibitor); Dihydropyrone (inhibitor); 2-Amino-6-(3-cyano-phenylsulfanyl)-benzonitrile (inhibitor); E-EBU-dM (modulator); 2-Amino-6-(2-cyano-phenylsulfanyl)-benzonitrile (inhibitor); PT-307 (inhibitor); R-87027 (inhibitor); 1-(2-Furan-2-yl-ethyl)-3-thiazol-2-yl-thiourea (inhibitor); Ethyl 1-[(1H-benzotriazol-5(6)-yl)sulfonyl]-1H-pyrrole-2-carboxylate (inhibitor); 2-Amino-6-(2-cyano-benzenesulfinyl)-benzonitrile (inhibitor); 2-Amino-6-(4-chloro-phenylsulfanyl)-benzonitrile (inhibitor); 2-Amino-6-(naphthalene-1-sulfonyl)-benzonitrile (inhibitor); PT-113 (inhibitor); 10-Allyl-10H-dibenzo[b,f][1,4]oxazepin-11-one (inhibitor); 2-Amino-6-(2-chloro-phenylsulfanyl)-benzonitrile (inhibitor); 2-Amino-6-(toluene-3-sulfinyl)-benzonitrile (inhibitor); Deoxyfluorothymidine (inhibitor); PT-319 (inhibitor); PT-309 (inhibitor); 1-Furan-2-ylmethyl-3-thiazol-2-yl-thiourea (inhibitor); 1-(3-Phenyl-propyl)-3-thiazol-2-yl-thiourea (inhibitor); PT-314 (inhibitor)
Investigative: PT-115 (inhibitor); 2-Amino-6-(3-bromo-phenylsulfanyl)-benzonitrile (inhibitor); 10-Propyl-10H-dibenzo[b,f][1,4]oxazepin-11-one (inhibitor); Benzimidazole 5-carboxamide (inhibitor); 2-Amino-6-(naphthalene-2-sulfonyl)-benzonitrile (inhibitor); PT-320 (inhibitor); ISODISPAR B (inhibitor); PT-322 (inhibitor); [(40-OH) MeLeu]4-CsA derivatives (inhibitor); PT-101 (inhibitor); PT-106 (inhibitor); 1-(1-Phenyl-propyl)-3-thiazol-2-yl-thiourea (inhibitor); 2-Amino-6-(toluene-4-sulfonyl)-benzonitrile (inhibitor); PT-308 (inhibitor); 2-Amino-6-(2-cyano-benzenesulfonyl)-benzonitrile (inhibitor); 10-Propyl-10H-dibenzo[b,f][1,4]thiazepin-11-one (inhibitor); 2-Amino-6-(3-fluoro-phenylsulfanyl)-benzonitrile (inhibitor); 1-Benzenesulfonyl-2-nitro-benzene (inhibitor); 1-Benzyl-3-thiazol-2-yl-thiourea (inhibitor); 1-(4-Butyl-thiazol-2-yl)-3-phenethyl-thiourea (inhibitor); 1-nitro-2-(2-nitrophenylsulfonyl)benzene (inhibitor); TNK-651 (modulator); 2-Amino-6-(3-chloro-phenylsulfanyl)-benzonitrile (inhibitor); HI-443 (inhibitor); 2-Amino-6-m-tolylsulfanyl-benzonitrile (inhibitor); 2-Amino-6-(toluene-3-sulfonyl)-benzonitrile (inhibitor); 1-(4-Cyano-thiazol-2-yl)-3-phenethyl-thiourea (inhibitor); 1-(2-Phenoxy-ethyl)-3-thiazol-2-yl-thiourea (inhibitor); PT-110 (inhibitor); HI-445 (inhibitor); PT-311 (inhibitor); 3'thiacytidine (inhibitor); PT-114 (inhibitor); RTI-20 (inhibitor); PT-310 (inhibitor); PT-316 (inhibitor); 2-Amino-6-p-tolylsulfanyl-benzonitrile (inhibitor); 2-Amino-6-(2-chloro-benzenesulfonyl)-benzonitrile (inhibitor); HEPT (inhibitor); PT-317 (inhibitor); 1-Phenethyl-3-[1,3,4]thiadiazol-2-yl-thiourea (inhibitor); 2-Amino-6-(2-methoxy-phenylsulfanyl)-benzonitrile (inhibitor); 3-Benzylamino-5-ethyl-6-methyl-1H-pyridin-2-one (inhibitor); 1-(2-Pyridin-2-yl-ethyl)-3-thiazol-2-yl-thiourea (inhibitor); 2-Amino-6-benzenesulfonyl-benzonitrile (inhibitor); 2-Amino-6-(2-bromo-benzenesulfonyl)-benzonitrile (inhibitor); HI-236 (inhibitor); 1-Thiazol-2-yl-3-(2-o-tolyl-ethyl)-thiourea (inhibitor); 6-Benzyl-2-cyclopentylsulfanyl-3H-pyrimidin-4-one (inhibitor); 2-Amino-6-(2-fluoro-benzenesulfonyl)-benzonitrile (inhibitor); 2-Amino-6-(3-bromo-benzenesulfonyl)-benzonitrile (inhibitor); 6-Benzyl-2-sec-butylsulfanyl-3H-pyrimidin-4-one (inhibitor); HI-280 (inhibitor); CORILAGIN (inhibitor); 2',3'-ddATP (inhibitor); 2'-deoxythymidine triphosphate (inhibitor); Ethyl 1-[(1H-benzimidazol-2(3H)one-5-yl)sulfonyl]-1H-pyrrole-2-carboxylate (inhibitor)

Function: Gag-Pol polyprotein: Mediates, with Gag polyprotein, the essential events in virion assembly, including binding the plasma membrane, making the protein-protein interactions necessary to create spherical particles, recruiting the viral Env proteins, and packaging the genomic RNA via direct interactions with the RNA packaging sequence (Psi). Gag-Pol polyprotein may regulate its own translation, by the binding genomic RNA in the 5'-UTR. At low concentration, the polyprotein would promote translation, whereas at high concentration, the polyprotein would encapsidate genomic RNA and then shut off translation.
EC number: EC 2.7.7.49
Synonyms: HIV p66 RT; HIV Exoribonuclease H
Gene: HIV RT
Target: Human immunodeficiency virus Reverse transcriptase (HIV RT)
